Gene list: PMC4762491 F2
Species: Homo sapiens
Database: Enrichr library PFOCR Pathways 2023
Study: PMC4762491
Set type: genes read from a pathway figure of a published paper
Resource: https://pfocr.wikipathways.org/

Genes (11):
- ALG9 (ALG9 alpha-1,2-mannosyltransferase)
- PIGV (phosphatidylinositol glycan anchor biosynthesis class V)
- PIGB (phosphatidylinositol glycan anchor biosynthesis class B)
- PIGQ (phosphatidylinositol glycan anchor biosynthesis class Q)
- SRD5A3 (steroid 5 alpha-reductase 3)
- ALG12 (ALG12 alpha-1,6-mannosyltransferase)
- GPI (glucose-6-phosphate isomerase)
- DPM2 (dolichyl-phosphate mannosyltransferase subunit 2, regulatory)
- DPM1 (dolichyl-phosphate mannosyltransferase subunit 1, catalytic)
- ALG3 (ALG3 alpha-1,3- mannosyltransferase)
- DPM3 (dolichyl-phosphate mannosyltransferase subunit 3, regulatory)
